NONMMUG006104
Mus musculus, miEAA, NPInter mature

microRNAs (16):
mmu-miR-1192 mmu-miR-30d-5p mmu-miR-344d-3p mmu-miR-344e-3p mmu-miR-30b-5p mmu-miR-296-5p mmu-miR-495-3p mmu-miR-379-5p mmu-miR-378a-3p mmu-miR-410-3p mmu-miR-340-5p mmu-miR-384-3p mmu-miR-30e-5p mmu-miR-411-3p mmu-miR-30c-5p mmu-miR-30a-5p
